Cell type: Cancer stem cell, Colorectum, Colorectal cancer
Species: Homo sapiens
Database: CellMarker 2.0
Papers: Colorectal Cancer Stem Cell States Uncovered by Simultaneous Single-Cell Analysis of Transcriptome and Telomeres. Advanced science (Weinheim, Baden-Wurttemberg, Germany) 2021 (PMID 33898197)
Tissue: Colorectum
Condition: Colorectal cancer

Marker genes (2):
- ERBB3 (erb-b2 receptor tyrosine kinase 3): experiment (PMID 33898197)
- PROM1 (prominin 1): experiment (PMID 33898197)
